Organism: Danio rerio
Source: Alliance of Genome Resources disease annotations
Evidence codes: IEA electronic annotation

Associated genes (1):
- kif2a (kinesin family member 2a): implicated via orthology, IEA based on KIF2A (Hsa)

Disease: complex cortical dysplasia with other brain malformations 3
A complex cortical dysplasia with other brain malformations that has material basis in autosomal dominant inheritance of heterozygous mutation in the kinesin family member 2A (KIF2A) gene on chromosome 5q12.
Identifier: DOID:0090134
Synonyms: CDCBM3
Parent terms: is a autosomal dominant disease; is a complex cortical dysplasia with other brain malformations
